regulation of Wnt signaling pathway
Homo sapiens, Harmonizome dataset GO Biological Process Annotations 2025

Any process that modulates the frequency, rate or extent of the activity of the Wnt signal transduction pathway. (Gene Ontology, GO_0030111)

Link: http://amigo.geneontology.org/amigo/term/GO:0030111
Set type: biological process
Association: gene-biological process associations from curated gene annotations
Measurement: association by literature curation

Genes (113):
- AMER1 (APC membrane recruitment protein 1)
- AMER2 (APC membrane recruitment protein 2)
- AMER3 (APC membrane recruitment protein 3)
- APCDD1 (APC down-regulated 1)
- APP (amyloid beta precursor protein)
- ATP6AP2 (ATPase H+ transporting accessory protein 2)
- ATP6V0C (ATPase H+ transporting V0 subunit c)
- ATP6V1C2 (ATPase H+ transporting V1 subunit C2)
- BMP2 (bone morphogenetic protein 2)
- BTRC (beta-transducin repeat containing E3 ubiquitin protein ligase)
- C12orf43 (chromosome 12 open reading frame 43)
- C1D (C1D nuclear receptor corepressor)
- CBY1 (chibby 1, beta catenin antagonist)
- CCDC134 (coiled-coil domain containing 134)
- CCNY (cyclin Y)
- CCNYL1 (cyclin Y like 1)
- CCNYL1B (cyclin Y like 1B)
- CDC73 (cell division cycle 73)
- CDK14 (cyclin dependent kinase 14)
- CER1 (cerberus 1, DAN family BMP antagonist)
- CITED1 (Cbp/p300 interacting transactivator with ED-rich tail 1)
- CRBN (cereblon)
- CSNK2A2 (casein kinase 2 alpha 2)
- CTNNBIP1 (catenin beta interacting protein 1)
- CTNND2 (catenin delta 2)
- CXXC4 (CXXC finger protein 4)
- DAAM2 (dishevelled associated activator of morphogenesis 2)
- DACT1 (dishevelled binding antagonist of beta catenin 1)
- DACT3 (dishevelled binding antagonist of beta catenin 3)
- DCDC2 (doublecortin domain containing 2)
- DEPDC1B (DEP domain containing 1B)
- DISC1 (DISC1 scaffold protein)
- DKK1 (dickkopf Wnt signaling pathway inhibitor 1)
- DKK4 (dickkopf Wnt signaling pathway inhibitor 4)
- EMD (emerin)
- FAM53B (family with sequence similarity 53 member B)
- FGFR2 (fibroblast growth factor receptor 2)
- FOLR2 (folate receptor beta)
- FOXL1 (forkhead box L1)
- FRZB (frizzled related protein)
- FZD7 (frizzled class receptor 7)
- GNAQ (G protein subunit alpha q)
- GPC3 (glypican 3)
- GRB10 (growth factor receptor bound protein 10)
- GSKIP (GSK3B interacting protein)
- HHEX (hematopoietically expressed homeobox)
- HIC1 (HIC ZBTB transcriptional repressor 1)
- HMGXB4 (HMG-box containing 4)
- HSP90B1 (heat shock protein 90 beta family member 1)
- ITGA3 (integrin subunit alpha 3)
- KANK1 (KN motif and ankyrin repeat domains 1)
- KREMEN1 (kringle containing transmembrane protein 1)
- LGR6 (leucine rich repeat containing G protein-coupled receptor 6)
- LRRK2 (leucine rich repeat kinase 2)
- MACF1 (microtubule actin crosslinking factor 1)
- MDFI (MyoD family inhibitor)
- MDFIC (MyoD family inhibitor domain containing)
- MDFIC2 (MyoD family inhibitor domain containing 2)
- NKD1 (NKD inhibitor of Wnt signaling pathway 1)
- NKD2 (NKD inhibitor of Wnt signaling pathway 2)
- NLK (nemo like kinase)
- NOTUM (notum, palmitoleoyl-protein carboxylesterase)
- NXN (nucleoredoxin)
- OTULIN (OTU deubiquitinase with linear linkage specificity)
- PCDH11Y (protocadherin 11 Y-linked)
- PPP1CA (protein phosphatase 1 catalytic subunit alpha)
- PPP2R3A (protein phosphatase 2 regulatory subunit B''alpha)
- PRKN (parkin RBR E3 ubiquitin protein ligase)
- PSEN1 (presenilin 1)
- PTK7 (protein tyrosine kinase 7 (inactive))
- RACK1 (receptor for activated C kinase 1)
- RECK (reversion inducing cysteine rich protein with kazal motifs)
- RNF14 (ring finger protein 14)
- RNF43 (ring finger protein 43)
- RSPO1 (R-spondin 1)
- RSPO2 (R-spondin 2)
- RSPO3 (R-spondin 3)
- RSPO4 (R-spondin 4)
- SALL1 (spalt like transcription factor 1)
- SENP2 (SUMO specific peptidase 2)
- SFRP1 (secreted frizzled related protein 1)
- SFRP2 (secreted frizzled related protein 2)
- SFRP4 (secreted frizzled related protein 4)
- SFRP5 (secreted frizzled related protein 5)
- SHISA2 (shisa family member 2)
- SKI (SKI proto-oncogene)
- SMARCA4 (SWI/SNF related BAF chromatin remodeling complex subunit ATPase 4)
- SNX3 (sorting nexin 3)
- SOST (sclerostin)
- SOSTDC1 (sclerostin domain containing 1)
- SOX30 (SRY-box transcription factor 30)
- SPNS1 (SPNS lysolipid transporter 1, lysophospholipid)
- STK11 (serine/threonine kinase 11)
- SULF1 (sulfatase 1)
- SULF2 (sulfatase 2)
- TAX1BP3 (Tax1 binding protein 3)
- TCF7L1 (transcription factor 7 like 1)
- TERT (telomerase reverse transcriptase)
- TIAM1 (TIAM Rac1 associated GEF 1)
- TLE1 (TLE family member 1, transcriptional corepressor)
- TLR2 (toll like receptor 2)
- TMEM237 (transmembrane protein 237)
- TNFAIP3 (TNF alpha induced protein 3)
- TRABD2A (TraB domain containing 2A)
- TRABD2B (TraB domain containing 2B)
- TSC2 (TSC complex subunit 2)
- TSKU (tsukushi, small leucine rich proteoglycan)
- VGLL4 (vestigial like family member 4)
- WIF1 (Wnt inhibitory factor 1)
- WLS (Wnt ligand secretion mediator)
- WWOX (WW domain containing oxidoreductase)
- ZNF703 (zinc finger protein 703)
- ZRANB1 (zinc finger RANBP2-type containing 1)
